Gene list: Age when periods started 2714
Species: Homo sapiens
Database: Enrichr library UK Biobank GWAS v1
Set type: genes mapped to variants associated with a trait
Resource: https://www.ukbiobank.ac.uk/tag/gwas/

Genes (179):
ADARB2, ADCY3, ADGRL2, ALKAL2, ANAPC4, ANXA1, ARHGAP40, ARMCX6, ASCC3, BCAT1, BDNF, BEND6, BMAL1, BMPR2, BRINP1, BRWD1, C11orf58, C14orf39, CA10, CADM1, CADPS2, CAMK4, CCDC190, CCDC85A, CCNJ,
CELF1, CENPE, CENPW, CHD2, CITED1, CLCN2, COG6, CSMD1, CTBP2, CTSW, CXXC4, CYFIP2, DCAF1, DCPH1, DET1, DLGAP1, EEFSEC, EGR4, EHMT2, FAAH2, FAIM2, FAM9B, FBXO11, FIGN, FNDC3A,
FNDC3B, FOXO3, FPGT-TNNI3K, FTO, GAB2, GADD45G, GNPDA2, GPRC5B, GREB1, GTF2IRD2, HIP1, HLA-B, HMG20A, HPGDS, HSD17B12, HTR1B, IGSF1, IHO1, INHBA, INO80, JADE2, JHY, KCNA4, KCNB2, KCNK9,
KDM4A, KDM4C, KISS1, KLF12, KLF8, LEPROT, LIN28B, LMO3, LRP1B, LSAMP, MAP2K5, MAPK3, MAPKAPK3, MC3R, METTL15, MKRN3, MRTFB, MSANTD1, NCKIPSD, NEGR1, NEUROG3, NMT1, NQO1, NR0B1, NR4A2,
NR5A1, NR5A2, NRBF2, NREP, NT5DC2, OAZ2, OLFM3, OPRK1, OR5AP2, PCBP4, PCGF5, PCSK1, PCSK2, PDE7B, PEX2, PIN1, PJA1, PKIA, PML, POU3F1, PPM1F, PRDM13, PRDM2, PRICKLE4, PRPF40A,
PTGR1, PTH2R, PTK7, PTOV1, PTPRD, PTPRN2, RBM6, REXO1, RMI1, RORA, RORB, RRM2, RXRG, SACK1B, SATB2, SEC16B, SENP6, SF3B3, SKOR2, SLC24A3, SMARCA2, SNAP91, SPIN3, STAMBP, STXBP4,
STXBP5, SULF2, SYTL4, TACR3, TCEAL2, TET2, TFAP2B, THRB, THSD7B, TLE1, TMEM108, TMEM160, TMEM164, TMEM245, TMEM38B, TOX3, TRA2B, TRIM41, TRIM66, TRPC6, TYRP1, UPK1A, USP34, VGLL3, WDR25,
WWP1, ZBTB35, ZIC3, ZNF704
